Organism: Homo sapiens
Source: KEA3, PhosphoNetworks.rawKSI library
Content: substrates found on protein microarrays (PhosphoNetworks)

Substrates (121):
ZC3H7A SOX10 CAMKK1 ZHX1 ZYX ASAP3 CCDC25 ZMYM3 PTBP1 SFMBT1 PAGE4 RBM46 SMAD3 PMS2P3 LIG1 HDAC8 UHMK1 POP7 UTP18 NRIP2 PRKACA ZDHHC5 PRKAR1A CHGB MAPK1
RBM17 MAPK8 LUZP1 PBX2 EIF4B HIRIP3 PRKACB HPCA NOC2L RXRG NIPBL TERF2IP AGFG2 ZNF502 ZNF519 HSFY1 THOC1 CSTF2T MEX3C EIF4H MEIS2 ZNF692 XPA VAMP4 MTA1
CCM2 ZNF496 SMARCC2 NPM1 MIS18BP1 TSC22D4 UTP6 MDM4 HCLS1 MAGEB6 SLC4A1AP ETV7 ZNF606 RFC5 ZDHHC11 MDFI NUP133 KHDRBS2 ZNF626 ZNF830 PRPF8 PDS5A SRA1 HNRNPK ZBED1
FHL2 MYRF BMX UBXN1 ZBTB18 SSBP4 ANKS1A NCBP2 MRPL10 SNAI1 ETF1 PKNOX1 LAS1L GPBP1L1 TIMM8A EP400 R3HDM2 ABI2 RIPK3 CRIP2 ACAP2 WWP1 ATF6 CNOT6 ZCCHC8
MAPK7 OTUD7B ARMC6 ZNF428 GCNA PHAX ERF RUNX1T1 NFATC4 EIF2AK2 C1orf74 SSX4 CHEK2 MLX TRIM69 TBX20 ZNF655 ZBTB44 PRDM1 CSRP3 BFAR

Kinase: DYRK1B (dual specificity tyrosine phosphorylation regulated kinase 1B)
